Organism: Arabidopsis thaliana
Source: Gene Ontology annotations
Aspect: molecular function
Evidence codes: EXP inferred from experiment; IDA direct assay; IEA electronic annotation

Genes annotated directly (1):
- OMT1 (O-methyltransferase 1): enables, IDA PMID:10700397; EXP PMID:12777055; IEA

GO term: flavone 3'-O-methyltransferase activity
Catalysis of the reaction: a 3'-hydroxyflavone + S-adenosyl-L-methionine = a 3'-methoxyflavone + H+ + S-adenosyl-L-homocysteine.
Identifier: GO:0102822
Parent terms: is a O-methyltransferase activity; is a S-adenosylmethionine-dependent methyltransferase activity
